# KDM7A (lysine demethylase 7A)

Organism: Homo sapiens
Source: TFLink, small- and large-scale evidence

Targets (2037):
AARSD1, ABCB6, ABCC11, ABCD4, ABHD16A, ABHD17B, ABHD3, ACADVL, ACAP2, ACAP3, ACOT13, ACP1, ACSL3, ACTG1, ACTR2, ACTR3, ACVRL1, ACYP2, ADAMTS1, ADAMTS18, ADCY4, ADCY6, ADD1, ADGRA3, ADGRB3,
ADGRE3, ADGRL1, ADGRV1, ADHFE1, ADO, ADPRM, AEBP2, AEN, AFDN, AFG3L2, AGAP1, AGAP3, AGO2, AGO3, AHCTF1, AHSA1, AHSA2P, AKAP1, AKAP10, AKAP8L, AKIP1, AKIRIN2, AKT2, ALCAM, ALG2,
ALKBH5, ALPK1, AMD1, AMFR, AMPD3, ANAPC10, ANGEL1, ANKHD1, ANKRD11, ANKRD12, ANKRD16, ANKRD17, ANKRD28, ANKRD33B, ANP32A, ANP32B, ANP32E, ANPEP, ANTXR1, ANTXR2, ANXA11, ANXA2, ANXA4, AOPEP, AP1AR,
AP3D1, AP3S1, AP4S1, AP5B1, AP5M1, APH1A, APLP2, APP, APTX, AQP5, ARF1, ARF3, ARFGAP1, ARFGEF1, ARFGEF2, ARHGAP10, ARHGAP11B, ARHGAP21, ARHGAP5, ARHGEF10L, ARHGEF11, ARHGEF12, ARID4A, ARIH1, ARL1,
ARL15, ARL16, ARL4C, ARL6IP4, ARMH3, ARPC4, ARPC4-TTLL3, ARRDC3, ARSG, ARVCF, ASH1L, ASH2L, ASIC1, ASPH, ASXL1, ATF1, ATF3, ATF5, ATF7IP, ATG101, ATG12, ATG2A, ATG4B, ATL2, ATN1,
ATOH8, ATP11A, ATP1A1, ATP1B3, ATP2B1, ATP5PF, ATP6V0B, ATP8B2, ATPSCKMT, ATXN2, ATXN2L, ATXN7, ATXN7L3, B2M, B3GALT6, B3GNT5, BAG5, BAHCC1, BAHD1, BAIAP2, BANP, BAP18, BARHL1, BAZ1A, BBC3,
BCAP29, BCAR1, BCAR3, BCL2L11, BCL3, BCL6B, BCL7C, BCL9, BCL9L, BCS1L, BDNF, BEND6, BFAR, BFSP1, BICD1, BICDL1, BID, BMI1, BMP2K, BMP4, BMPR2, BNC1, BOP1, BPNT2, BPTF,
BRD1, BRD10, BRD2, BRD9, BRF1, BRI3, BRMS1L, BROX, BRPF1, BRWD1, BTBD6, BZW1, C11orf68, C1orf122, C1orf159, C1QBP, C2CD2, C2orf76, C8orf58, C9orf85, CAB39, CABYR, CACHD1, CACUL1, CADPS2,
CALM1, CALM2, CALM3, CAMK2N1, CAMSAP1, CAMSAP2, CAMTA1, CAMTA2, CAND1, CANX, CAPN10, CAPN15, CAPNS1, CAPRIN1, CAPRIN2, CARHSP1, CARTPT, CASC3, CASKIN2, CAST, CATSPERD, CAV1, CAV2, CBX3, CBX5,
CCAR2, CCDC102A, CCDC106, CCDC112, CCDC117, CCDC127, CCDC148, CCDC47, CCDC71L, CCDC80, CCDC82, CCDC88C, CCDC91, CCDC92, CCM2L, CCNC, CCND2, CCNE1, CCNG2, CCNK, CCNL1, CCNL2, CCNY, CCNYL1, CCSER2,
CCT5, CD151, CD164, CD276, CD2BP2, CD47, CD55, CD63, CD81, CD99, CDC25B, CDC25C, CDC42, CDC42BPA, CDC42EP3, CDC42EP4, CDC50A, CDCA2, CDCA7L, CDH2, CDK12, CDK13, CDK14, CDK5R1, CDK6,
CDK9, CDKL3, CDKN1C, CDKN2AIP, CDV3, CDYL2, CEBPG, CELF2, CELF6, CENPT, CEP135, CEP170, CEP43, CEP76, CEP95, CEPT1, CFAP97, CFL2, CFLAR, CHCHD10, CHCHD3, CHCHD4, CHCHD7, CHD4, CHEK2,
CHKB, CHLSN, CHML, CHMP2A, CHST14, CHST2, CHTF8, CIZ1, CKS1B, CLASRP, CLCF1, CLDN6, CLK1, CLK2, CLK3, CLPX, CLTA, CLUH, CMAS, CMTM3, CNBD2, CNDP2, CNIH1, CNN3, CNOT6,
CNOT6L, COA8, COBLL1, COG4, COG5, COIL, COL4A1, COL4A2, COMMD5, COPB1, COPS5, COPS7B, COPS8, COQ5, COQ7, CORO2B, CORO7, COTL1, COX10, COX15, COX4I1, COX5B, CPEB2, CPLX2, CPNE1,
CPSF4, CPSF6, CPSF7, CRAMP1, CREB1, CREB3, CREBRF, CREBZF, CRIM1, CRIP2, CRLS1, CRYZL1, CSAD, CSF1, CSK, CSNK1D, CSNK1E, CSNK1G3, CSNK2A2, CSTB, CTBP1, CTBP2, CTBS, CTDP1, CTDSP1,
CTDSP2, CTDSPL, CTNNA1, CTNNB1, CTPS1, CTU2, CUEDC1, CUL4A, CUL5, CUTC, CUX1, CXXC5, CYB5R4, CYC1, CYCS, CYLD, CYP4V2, CYTH2, D2HGDH, DAD1, DALRD3, DAP3, DAXX, DAZAP1, DAZAP2,
DBI, DBN1, DCAF17, DCAF5, DCAF6, DCHS1, DCLRE1A, DCTD, DCTN5, DCUN1D2, DCUN1D4, DDAH1, DDHD2, DDIAS, DDX19B, DDX21, DDX31, DDX5, DDX51, DDX54, DDX59, DEAF1, DECR2, DEGS1, DEK,
DENND11, DENND2B, DENND5A, DEPDC4, DERPC, DET1, DEXI, DFFB, DGCR6L, DGKD, DHRS12, DHRS13, DIABLO, DICER1, DIDO1, DIP2A, DIPK1B, DIPK2A, DKKL1, DLEU1, DLG4, DLL1, DMGDH, DMWD, DNAAF1,
DNAAF5, DNAI1, DNAJA2, DNAJB14, DNAJB5, DNAJC21, DNAJC25, DNAJC25-GNG10, DNAJC5, DNM1, DNMBP, DNMT3A, DNTTIP2, DOCK6, DOCK9, DONSON, DPF3, DPP8, DPP9, DPY19L3, DPYSL3, DRAM2, DRAP1, DRC10, DRC4,
DST, DSTN, DTNA, DTYMK, DUS1L, DUS4L, DUSP10, DUSP22, DUSP3, DUSP4, DUSP5, DUSP7, DUSP8, DYNLL1, DYRK1A, DYRK1B, DYRK2, E2F4, E2F5, EARS2, EBI3, ECPAS, EDEM1, EDRF1, EEF1A1,
EEF1D, EFHB, EFHD2, EFNA1, EFNA5, EHD1, EI24, EIF1, EIF3H, EIF3M, EIF4A1, EIF4A2, EIF4G1, EIF5, EIF5A, ELF1, ELF4, ELL2, ELOA, ELOB, EMC8, ENO1, ENOPH1, ENY2, EOGT,
EP400P1, EPB41L2, EPB41L3, EPHA4, EPHB4, EPS8L2, ERAP1, ERC1, ESAM, ESM1, ESYT2, ETF1, EVA1C, EWSR1, EXOC1, EXOC5, EXOSC1, EXOSC3, EXT1, EZH2, EZR, FAH, FAHD2A, FAM117B, FAM120A,
FAM120AOS, FAM120B, FAM174C, FAM193A, FAM193B, FAM228B, FAM78A, FAM81A, FAR2, FARP1, FAS, FASN, FASTK, FBN1, FBN2, FBXL17, FBXL19, FBXL2, FBXL7, FBXO10, FBXO11, FBXO24, FBXO31, FBXO38, FBXO48,
FBXW11, FCGRT, FES, FGFR1, FH, FHL2, FIGN, FIP1L1, FJX1, FKBP4, FKBP8, FKRP, FLII, FLNC, FLOT1, FLOT2, FNDC3B, FNDC4, FNIP2, FNTA, FOXF1, FOXK1, FOXK2, FOXM1, FOXO3,
FOXP1, FRMD4A, FRMD5, FRMD6, FSTL1, FSTL3, FTH1, FURIN, FZD6, G3BP1, G3BP2, GAB1, GABPA, GADD45A, GADD45G, GALE, GALNS, GALNT10, GAPDH, GARRE1, GAS1, GASK1B, GATA3, GATD1, GCFC2,
GCLC, GCLM, GDAP1, GDF11, GDF15, GDPD5, GFOD1, GGA1, GGA3, GGH, GGNBP2, GIT1, GJC1, GLCCI1, GLI3, GLI4, GLMN, GLRA1, GLRX5, GLT8D1, GLUL, GLYR1, GMFG, GNAQ, GNAS,
GNB1, GNB2, GNG12, GNL1, GNPTAB, GOLGA7B, GORASP1, GPBP1L1, GPC1, GPR21, GPS1, GPS2, GPX4, GRAMD1A, GRB10, GRB14, GRIA2, GRINA, GRK6, GSDMD, GSE1, GSK3A, GSK3B, GSPT1, GTF2E2,
GTF2IRD1, GTF3C1, GTPBP4, GTPBP6, GUK1, GVQW3, H2AC6, H2BC4, H3-3A, H4C1, HADHA, HADHB, HAPLN3, HAPSTR1, HAS3, HAUS8, HBP1, HDGF, HDGFL2, HDGFL3, HDLBP, HDX, HEATR5A, HECTD1, HECTD4,
HERC3, HERC4, HERPUD1, HERPUD2, HEXIM2, HGS, HHEX, HHIP, HIBADH, HIBCH, HIC1, HIF1A, HIPK3, HIVEP1, HK1, HLA-DMA, HLX, HMBOX1, HMG20A, HMG20B, HMGB1, HMGN1, HMGN2, HMOX2, HNRNPA1,
HNRNPA2B1, HNRNPD, HNRNPDL, HNRNPH1, HNRNPL, HNRNPLL, HNRNPUL1, HOMER3, HOMEZ, HOOK2, HOXA1, HOXB2, HOXD8, HP1BP3, HRAS, HS3ST1, HSCB, HSD17B12, HSDL1, HSF1, HSF2BP, HSP90AA1, HSP90AB1, HSPA4L, HSPA8,
HSPB1, HTR1B, HTR5A, HTRA1, ICA1L, ICAM1, ID2, IDE, IDI1, IER2, IFNAR2, IFRD1, IFT20, IFT80, IFT88, IGF1R, IGF2BP3, IGFBP7, IKZF4, IL10RB, IL15RA, IL17D, IL18R1, IL4I1, IL4R,
IL5RA, IMPDH1, INAFM2, INCA1, ING1, INKA2, INPP1, INPP5K, INPPL1, INSIG1, INSIG2, INTS1, INTS6, INTS9, IPO7, IPO9, IREB2, IRF2, IRS2, ISCA1, ITGAV, ITPA, ITPK1, ITPR2, ITPRID2,
JADE2, JAK2, JARID2, JMJD6, JOSD1, JPH1, JRKL, JTB, JUP, KANSL1, KARS1, KAT6A, KAT6B, KATNIP, KBTBD2, KCNAB2, KCNB1, KCNC1, KCTD11, KCTD9, KDM2A, KDM3A, KDM6A, KDM6B, KDM7A,
KDR, KEAP1, KHDRBS1, KIAA0930, KIAA1549, KIF1B, KIF9, KLC2, KLF10, KLF11, KLF13, KLF16, KLF4, KLF6, KLF7, KLHDC2, KLHL18, KLHL20, KLHL21, KLLN, KMT2A, KMT2B, KMT2C, KMT2D, KMT2E,
KMT5B, KNOP1, KPNA2, KPNB1, KRABD5, L3MBTL3, LACC1, LACTB, LAMB1, LAMC1, LARP1, LBR, LCOR, LCORL, LDB1, LDHB, LDLR, LENG8, LFNG, LGALSL, LHFPL4, LIG4, LIMD2, LIMS2, LIPT1,
LMBR1, LMBRD1, LMNA, LMO4, LONP1, LONRF1, LPCAT1, LPIN2, LRCH4, LRFN4, LRIG1, LRIG3, LRP10, LRP12, LRP5, LRR1, LRRC14, LRRC32, LRRC4, LRRC75B, LRRFIP2, LRSAM1, LSM14B, LSM3, LSS,
LTAP1, LTBP2, LTO1, LUC7L, LYPLA1, LYPLA2, LYSMD1, MACF1, MACIR, MACROH2A1, MAFF, MAGI3, MAML1, MAN1A1, MAN1B1, MAN2C1, MAP1LC3A, MAP1S, MAP3K10, MAP3K11, MAP3K7, MAP4K2, MAP4K3, MAP7D1, MAPK1,
MAPK12, MAPK14, MAPK6, MAPK8, MAPK8IP2, MAPRE2, MARCHF10, MARCHF6, MARCHF8, MARK3, MARK4, MARVELD1, MATR3, MAU2, MAZ, MBD6, MBTD1, MCAM, MCL1, MCM3AP, MCM9, MCMBP, MCU, MDGA1, MDH2,
MDK, MDM2, MED13, MED15, MED22, MEF2A, MEIS1, MEIS2, MEMO1, METRNL, METTL23, METTL8, METTL9, MEX3A, MEX3C, MFHAS1, MFN1, MFN2, MFNG, MFSD11, MGAT1, MGAT4B, MGAT5, MGLL, MGME1,
MIB1, MICAL1, MICALL1, MIDN, MIER2, MIF, MINK1, MKNK2, MKRN1, MKRN2, MLF2, MLLT6, MLX, MMAB, MMP11, MMRN2, MMS19, MN1, MNT, MORC2, MORF4L1, MORN1, MOSMO, MOV10, MPC2,
MPST, MRAS, MROH1, MRPL18, MRPL40, MRPL55, MRPS7, MRS2, MSANTD3, MSH6, MSI2, MSL1, MSL2, MSRA, MTA3, MTERF3, MTERF4, MTFR1L, MTG1, MTMR10, MTMR12, MTMR2, MTNAP1, MTR, MTRES1,
MTSS1, MTSS2, MUS81, MVK, MXI1, MXRA7, MYADM, MYCBP2, MYL12B, MYO1B, MYO5A, MYO9B, NAA15, NAA38, NAB1, NABP1, NABP2, NACC2, NAF1, NAGK, NAMPT, NAP1L1, NASP, NAT10, NCAPD3,
NCAPG, NCBP2, NCOA2, NCOA6, NCSTN, NDFIP2, NDRG1, NDUFA7, NDUFAF3, NDUFB1, NDUFC1, NDUFV3, NECTIN3, NEDD4, NEUROD4, NFATC1, NFE2L2, NFIL3, NFKB2, NFYB, NFYC, NGLY1, NHLRC2, NIN, NIPA1,
NIPBL, NIPSNAP2, NKAIN4, NKIRAS1, NLK, NMBR, NME4, NMRAL1, NNMT, NNT, NOA1, NOAZFP, NOC4L, NOL10, NOP56, NOVA2, NOXA1, NPAS2, NPEPL1, NPW, NR1D2, NR2C2, NR2F6, NR3C1, NR3C2,
NRDC, NREP, NRG1, NRIP1, NRP1, NRP2, NSD3, NSMCE4A, NSUN4, NUAK1, NUBP2, NUCLEOLIN, NUDCD1, NUDT4, NUDT4B, NUP153, NUP62, NUTF2, NXF1, OAF, OARD1, OAZ1, OCEL1, OGFR, OLA1,
OLFM2, OPN3, ORAI2, ORAI3, OTUB1, OTUD1, OTUD4, OXSM, P2RX4, P3H3, PABPC1, PABPC4, PABPN1, PAFAH1B1, PAIP1, PAK1, PALB2, PALS1, PAM16, PAN3, PANK1, PANK2, PANK3, PANX1, PAPOLA,
PARD3, PARD3B, PARK7, PARN, PARP10, PARP12, PASK, PATJ, PATL2, PATZ1, PAWR, PAXIP1, PBX2, PBX3, PCBP2, PCDH7, PCGF2, PCID2, PCIF1, PCM1, PCNA, PCNX3, PCTP, PDCD5, PDCD6,
PDE10A, PDE3A, PDE4C, PDE6D, PDE7A, PDGFA, PDGFB, PDGFC, PDIK1L, PDLIM7, PDXDC1, PDZD8, PEAK1, PEDS1, PEDS1-UBE2V1, PEX39, PEX5, PFKFB3, PFN2, PGAM5, PGAP6, PGBD5, PHF10, PHF13, PHF19,
PHF2, PHF20L1, PHF21A, PHF23, PHKG2, PHLDA3, PHLDB1, PHLDB2, PHPT1, PHRF1, PI4KB, PIDD1, PIEZO1, PIGN, PIGP, PIGQ, PIGZ, PIP4K2A, PIP4K2B, PJA2, PKD2, PKDCC, PKIB, PKM, PKP4,
PLAG1, PLCB4, PLCG1, PLCL2, PLEKHF2, PLEKHG2, PLEKHG5, PLEKHJ1, PLEKHM2, PLK3, PLPBP, PLSCR4, PLTP, PLXNB1, PMP22, PNPLA2, PNRC2, POFUT1, POFUT2, POGK, POLDIP3, POLH, POLR2A, POLR2B, POLR2L,
POR, PPARA, PPARG, PPDPF, PPHLN1, PPM1A, PPM1F, PPP1R13B, PPP1R14B, PPP1R16B, PPP1R18, PPP1R35, PPP1R37, PPP1R7, PPP2CA, PPP2R2A, PPP2R2D, PPP2R5B, PPP3R1, PPP4C, PPP4R1, PPP4R2, PPP4R3B, PPP5D1P, PRDM11,
PRDM4, PREX2, PRICKLE1, PRKAR1B, PRKCA, PRKCH, PRKD3, PRMT1, PRPF31, PRR14L, PRR29, PRR3, PRR5L, PRTG, PSD3, PSEN2, PSMA7, PSMB10, PSMB9, PSMD11, PSMD3, PSME3IP1, PSMG2, PSMG3, PTAR1,
PTBP1, PTBP3, PTCD1, PTCH1, PTEN, PTGER4, PTGES3L, PTGS1, PTHLH, PTK2, PTMA, PTMS, PTOV1, PTPN11, PTPN12, PTPN23, PTPRA, PTPRB, PTTG1IP, PUF60, PUM2, PURG, PUS1, PUSL1, PWWP2A,
PWWP2B, PXDN, PXMP2, QKI, QSER1, R3HDM2, RAB11A, RAB11B, RAB11FIP5, RAB13, RAB22A, RAB27A, RAB2A, RAB33B, RAB3IP, RAB40C, RAB6A, RABAC1, RABEP2, RABGAP1, RABGGTA, RACK1, RAD23A, RAD23B, RAD52,
RAD9B, RAI1, RAI14, RALGAPB, RALY, RAN, RANBP1, RANBP17, RAP2A, RAPGEF5, RARA, RB1, RBBP6, RBBP8, RBCK1, RBM12B, RBM14, RBM17, RBM26, RBM6, RBMS1, RBPJ, RCC1, RCC2, RCE1,
RCN1, RCOR1, RDX, RECQL5, REEP5, RELA, REPIN1, REV3L, REXO4, RFLNA, RFNG, RFX1, RFX7, RGL1, RGL2, RGS12, RGS2, RGS9BP, RHBDD3, RHNO1, RHOF, RHPN1, RIC8A, RIN3, RIPOR1,
RITA1, RNASE1, RNASEK, RNASEK-C17orf49, RND3, RNF10, RNF145, RNF166, RNF180, RNF19A, RNF2, RNF41, RNF6, RNFT2, RNMT, RNPS1, ROBO1, ROBO3, ROCK2, RPAP2, RPL11, RPL15, RPL19, RPL22L1, RPL23A,
RPL27A, RPL28, RPL32, RPL36AL, RPL6, RPL7A, RPL8, RPLP0, RPLP1, RPLP2, RPP38, RPS15, RPS15A, RPS17, RPS19, RPS20, RPS23, RPS26, RPS28, RPS29, RPS3, RPS4X, RRP1, RSRP1, RUFY1,
RUFY3, RUNX1, RUNX1T1, S100A11, S1PR1, SACK1D, SAFB, SAFB2, SAMD14, SAMD3, SAMD4A, SAP130, SAP30, SAP30BP, SAP30L, SARAF, SATB2, SBF1, SBF2, SBNO2, SCARF1, SCLY, SCNM1, SCO1, SCO2,
SCRT1, SDAD1, SDC1, SDF4, SEC14L1, SEC61B, SEC61G, SELENOH, SELENOW, SEMA3F, SENP3, SENP3-EIF4A1, SEPHS1, SEPTIN1, SEPTIN10, SEPTIN2, SERF2, SERINC5, SERP1, SERPINB6, SERPINB8, SERPINH1, SESTD1, SET, SETD1B,
SETD2, SETD5, SETDB1, SF1, SF3A2, SF3A3, SF3B3, SF3B6, SFMBT1, SFT2D1, SFT2D2, SFXN2, SGCB, SGMS2, SH2B1, SH2D7, SH3D19, SH3PXD2B, SH3RF1, SH3RF3, SH3TC1, SH3YL1, SHC1, SHE, SHFL,
SHISA2, SHISA5, SHKBP1, SHLD2, SIDT2, SIL1, SINHCAF, SIRT1, SIRT7, SIX4, SIX5, SKI, SKIDA1, SLBP, SLC12A4, SLC15A4, SLC16A1, SLC16A3, SLC16A6, SLC22A23, SLC23A2, SLC25A1, SLC25A22, SLC25A29, SLC25A36,
SLC25A37, SLC25A39, SLC25A6, SLC26A11, SLC2A4RG, SLC30A1, SLC31A2, SLC35B2, SLC35B3, SLC35C1, SLC35E1, SLC35H1, SLC36A4, SLC38A1, SLC38A2, SLC39A14, SLC39A7, SLC3A2, SLC41A3, SLC4A2, SLC50A1, SLC61A1, SLC66A2, SLC75A1, SLC7A2,
SLC7A6, SLC9A1, SLC9D1, SLCO5A1, SLTM, SMAD1, SMAD2, SMAD5, SMAD7, SMAP1, SMARCA2, SMC4, SMIM12, SMIM14, SMIM29, SMNDC1, SMO, SNAP23, SNAPC3, SNAPC4, SNED1, SNF8, SNIP1, SNRPD3, SNRPE,
SNX16, SNX25, SNX7, SOCS1, SOCS2, SOCS7, SOD2, SOWAHC, SOX13, SPATA32, SPCS1, SPCS3, SPESP1, SPHK1, SPIRE1, SPNS1, SPPL3, SPRED1, SPRY1, SPRY2, SPRY4, SPSB3, SPTAN1, SPTBN1, SQSTM1,
SRCAP, SREBF1, SRGAP1, SRP14, SRP72, SRRT, SRSF10, SRSF11, SRSF2, SRSF3, SRSF5, SS18L1, SSBP2, SSBP3, SSH1, SSH2, SSRP1, ST7L, STARD4, STAT5A, STAU2, STC2, STIM2, STIP1, STK11,
STK17B, STK25, STKLD1, STOML1, STOML2, STRN, STRN4, STT3B, STX10, STX18, STYXL1, SUGCT, SUGP1, SULF2, SUMF2, SUMO3, SUPT20H, SURF4, SVIL, SWI5, SYNGAP1, SYNGR2, SYNJ2, SYVN1, TAB2,
TACC1, TACSTD2, TADA2B, TADA3, TAF10, TAF1C, TAF4, TAF5L, TAF7, TANGO2, TAOK1, TAPBP, TAPT1, TARDBP, TBC1D1, TBC1D10B, TBC1D13, TBC1D22A, TBC1D32, TBC1D8, TBK1, TBL1XR1, TBX18, TCF12, TCF25,
TCF3, TCF4, TCF7L1, TCF7L2, TCP1, TCTA, TDP2, TDRD10, TDRP, TEAD1, TEAD2, TENT4B, TERF2IP, TEX9, TFAP4, TFDP1, TFG, TFPI2, TGFA, TGFB2, TGIF2, TGIF2-RAB5IF, THAP2, THAP3, THBD,
THBS1, THOC7, THSD1, TIGAR, TIGD1, TIGD5, TIMM29, TIPARP, TIPE1, TIPIN, TJP1, TK2, TLCD2, TLCD3A, TLE1, TLE3, TLE4, TLE5, TLK2, TLN1, TM2D2, TMCC1, TMCO1, TMED2, TMEM131,
TMEM132A, TMEM150A, TMEM158, TMEM179B, TMEM200A, TMEM200B, TMEM217, TMEM230, TMEM248, TMEM25, TMEM253, TMEM259, TMEM260, TMEM33, TMEM39A, TMEM44, TMEM63B, TMEM64, TMEM79, TMEM80, TMEM87B, TMEM88, TMUB1, TNFAIP1, TNFRSF10A,
TNKS, TNPO2, TNRC6B, TNS1, TNS2, TONSL, TOR1A, TOX2, TP53I11, TP53INP2, TPI1, TPM1, TPM2, TPT1, TRABD2A, TRAF4, TRAF7, TRAM1, TRAPPC10, TRAPPC11, TRAPPC2L, TRAPPC3, TRERF1, TRIB2, TRIM13,
TRIM2, TRIM24, TRIM25, TRIM27, TRIM28, TRIM37, TRIM39, TRIM52, TRIP13, TRMT2A, TRMU, TSC22D1, TSC22D2, TSEN54, TSGA10, TSHZ1, TSKU, TSNAXIP1, TSPAN31, TSPAN4, TSPAN5, TSPYL2, TSSC4, TST, TTBK2,
TTC21A, TTC27, TTC7A, TUBA1A, TUBA1B, TUBA1C, TUBB, TULP3, TXNDC17, TXNDC5, TXNL1, TXNRD1, UACA, UBA2, UBA52, UBAC1, UBALD1, UBALD2, UBAP2L, UBB, UBC, UBE2D2, UBE2D3, UBE2E2, UBE2E3,
UBE2G2, UBE2H, UBE2I, UBE2M, UBE2N, UBE2Q1, UBE2Q2, UBE2R2, UBE2S, UBE2Z, UBN1, UBQLN4, UBTD1, UBTF, UBXN2A, UGP2, UHRF2, UNKL, UPF1, UPK2, UPP1, URB2, URGCP, USP14, USP21,
USP22, USP24, USP25, USP34, USP39, USP53, USP7, UTP18, UTP4, UTS2B, VAC14, VAMP3, VCAM1, VDAC2, VEGFB, VEPH1, VIM, VIPAS39, VPS26B, VPS28, VPS29, VPS36, VPS9D1, VRTN, WAC,
WARS1, WASHC2C, WBP4, WDR1, WDR20, WDR25, WDR37, WDR4, WDR47, WDR59, WDR7, WDR74, WEE1, WIPI2, WLS, WRN, WRNIP1, WSB2, WSCD1, WTAP, WTIP, WWC2, WWC3, WWP1, WWP2,
XPO1, XPO5, XPO7, XXYLT1, YARS1, YBEY, YBX1, YBX3, YIF1A, YIPF2, YIPF4, YPEL5, YRDC, YTHDC1, YTHDF2, YTHDF3, YWHAH, YWHAZ, YY1, YY1AP1, ZBED3, ZBED6, ZBTB1, ZBTB12, ZBTB14,
ZBTB16, ZBTB25, ZBTB34, ZBTB37, ZBTB4, ZBTB41, ZBTB45, ZBTB7A, ZC3H11A, ZC3H12C, ZC3HAV1, ZCCHC14, ZCCHC2, ZCCHC8, ZCRB1, ZDHHC17, ZDHHC2, ZDHHC23, ZDHHC5, ZEB1, ZEB2, ZFC3H1, ZFP36L1, ZFPM1, ZFPM2,
ZFR, ZFTA, ZFX, ZFYVE16, ZKSCAN1, ZMAT3, ZMYM2, ZMYM4, ZMYND11, ZMYND19, ZNF106, ZNF12, ZNF140, ZNF142, ZNF143, ZNF184, ZNF219, ZNF24, ZNF264, ZNF267, ZNF274, ZNF277, ZNF280D, ZNF317, ZNF333,
ZNF354B, ZNF367, ZNF384, ZNF416, ZNF444, ZNF467, ZNF48, ZNF496, ZNF512B, ZNF513, ZNF516, ZNF521, ZNF532, ZNF555, ZNF580, ZNF581, ZNF584, ZNF606, ZNF623, ZNF653, ZNF664, ZNF710, ZNF76, ZNF768, ZNF775,
ZNF783, ZNF789, ZNF821, ZNF839, ZNF84, ZNF91, ZNFX1, ZNHIT3, ZNRF1, ZSWIM7, ZYX, ZZZ3
